Neural stem cell, Hippocampus
Mus musculus, CellMarker 2.0

Cell Ontology: CL:0000047
Papers: Prominin-1 allows prospective isolation of neural stem cells from the adult murine hippocampus. The Journal of neuroscience : the official journal of the Society for 2013 (PMID 23407958) | α2-Chimaerin is essential for neural stem cell homeostasis in mouse adult neurogenesis. Proceedings of the National Academy of Sciences of the United States of America 2019 (PMID 31209021) | Loss of PYCR2 Causes Neurodegeneration by Increasing Cerebral Glycine Levels via SHMT2. Neuron 2020 (PMID 32330411) | VCAM1 Labels a Subpopulation of Neural Stem Cells in the Adult Hippocampus and Contributes to Spatial Memory. Stem cell reports 2020 (PMID 32521248)
Tissue: Hippocampus
Condition: normal

Marker genes (11):
- Aldoc (aldolase C, fructose-bisphosphate): experiment (PMID 31209021)
- Clu (clusterin): experiment (PMID 31209021)
- Fabp7 (fatty acid binding protein 7, brain): experiment (PMID 31209021)
- Gfap (glial fibrillary acidic protein): experiment (PMID 32521248)
- Hes5 (hes family bHLH transcription factor 5): experiment (PMID 32521248)
- Id3 (inhibitor of DNA binding 3): experiment (PMID 31209021)
- Nes (nestin): experiment (PMID 32521248)
- NESTIN: review (PMID 32330411)
- Prom1 (prominin 1): reported as CD133; experiment (PMID 23407958)
- Prominin-1: experiment (PMID 23407958)
- Sox2 (SRY (sex determining region Y)-box 2): experiment (PMID 32521248)
